RUNX2 Regulates Osteoblast Differentiation R-HSA-8940973
Homo sapiens, Enrichr library Reactome 2022

Set type: genes taking part in a curated pathway
Resource: https://reactome.org/download-data

Genes (24):
- ABL1 (ABL proto-oncogene 1, non-receptor tyrosine kinase)
- AREG (amphiregulin)
- BGLAP (bone gamma-carboxyglutamate protein)
- CBFB (core-binding factor subunit beta)
- COL1A1 (collagen type I alpha 1 chain)
- GATD3 (glutamine amidotransferase class 1 domain containing 3)
- GLI3 (GLI family zinc finger 3)
- HDAC3 (histone deacetylase 3)
- HDAC6 (histone deacetylase 6)
- HEY1 (hes related family bHLH transcription factor with YRPW motif 1)
- HEY2 (hes related family bHLH transcription factor with YRPW motif 2)
- MAF (MAF bZIP transcription factor)
- MAPK1 (mitogen-activated protein kinase 1)
- MAPK3 (mitogen-activated protein kinase 3)
- RB1 (RB transcriptional corepressor 1)
- RUNX2 (RUNX family transcription factor 2)
- SATB2 (SATB homeobox 2)
- SP7 (Sp7 transcription factor)
- SRC (SRC proto-oncogene, non-receptor tyrosine kinase)
- UCMA (upper zone of growth plate and cartilage matrix associated)
- WWTR1 (WW domain containing transcription regulator 1)
- YAP1 (Yes1 associated transcriptional regulator)
- YES1 (YES proto-oncogene 1, Src family tyrosine kinase)
- ZNF521 (zinc finger protein 521)
